# P10.p

Organism: Caenorhabditis elegans
Source: WormBase anatomy annotations

descendent cell of P10, posterior

Genes expressed here (15):
- ceh-20 (Homeobox protein ceh-20): WBPaper00025016
- cki-1 (Cyclin-dependent kinase inhibitor 1): WBPaper00029059
- ddb-1 (DNA damage-binding protein 1): WBPaper00028868
- ect-2 (Protein ECT2): WBPaper00026774
- eps-8 (SAM domain-containing protein;SH3 domain-containing protein): WBPaper00027626
- lin-12 (lin-12/Notch intracellular domain): WBPaper00041920
- lin-14 (Protein lin-14): WBPaper00001137; WBPaper00001468
- lin-17 (Frizzled-4): WBPaper00002543; WBPaper00045644
- lin-31 (Protein lin-31): WBPaper00003078
- mab-5 (Homeobox protein mab-5): WBPaper00001798
- nhr-25 (Nuclear hormone receptor family member nhr-25): WBPaper00024419
- ref-2 (Zinc finger transcription factor ref-2): WBPaper00005355
- sel-2 (Putative neurobeachin homolog): uncertain, WBPaper00005281
- sur-2 (Mediator of RNA polymerase II transcription subunit 23): WBPaper00002286
- sur-5 (Acetoacetyl-CoA synthetase): uncertain, WBPaper00003142

Identifier: WBbt:0006898
Parent terms: is a post-embryonic cell
